# metallodipeptidase activity

Organism: Caenorhabditis elegans
Source: Gene Ontology annotations
Aspect: molecular function
Evidence codes: IEA electronic annotation

Catalysis of the hydrolysis of a dipeptide by a mechanism in which water acts as a nucleophile, one or two metal ions hold the water molecule in place, and charged amino acid side chains are ligands for the metal ions.

Genes annotated directly (2):
- pes-9 (Peptidase M20 dimerization domain-containing protein): enables, IEA
- Y71H2AM.11 (Peptidase M20 dimerization domain-containing protein): enables, IEA

Identifier: GO:0070573
Synonyms: metallo-exo-dipeptidase activity; metalloexodipeptidase activity
Parent terms: is a metalloexopeptidase activity; is a dipeptidase activity
